Organism: Saccharomyces cerevisiae S288C
Source: Gene Ontology annotations
Aspect: biological process
Evidence codes: IDA direct assay; IGI genetic interaction

Genes annotated directly (3):
- TIF4631 (translation initiation factor eIF4G): involved in, IGI with VPS35 PMID:25533483
- PDI1 (protein disulfide isomerase PDI1): involved in, IDA PMID:21700223
- MNL1 (alpha-1,2-mannosidase MNL1): involved in, IDA PMID:21700223

Complexes and other annotated entities (1):
- HTM1-PDI1 exomannosidase complex: involved in, IDA PMID:21700223

Further genes annotated to more specific terms (2):
KIN1, KIN2

GO term: positive regulation of endoplasmic reticulum unfolded protein response
Any process that activates or increases the frequency, rate or extent of endoplasmic reticulum unfolded protein response.
Identifier: GO:1900103
Synonyms: activation of ER unfolded protein response; activation of erUPR; positive regulation of ER unfolded protein response; positive regulation of erUPR; up regulation of endoplasmic reticulum unfolded protein response; up regulation of ER unfolded protein response
Parent terms: is a regulation of endoplasmic reticulum unfolded protein response; is a positive regulation of intracellular signal transduction; is a positive regulation of response to endoplasmic reticulum stress
Regulates: positively regulates endoplasmic reticulum unfolded protein response
Child terms with annotated genes: positive regulation of IRE1-mediated unfolded protein response (2)
